Gene list: PMC3864108 F1
Species: Homo sapiens
Database: Enrichr library PFOCR Pathways 2023
Study: PMC3864108
Set type: genes read from a pathway figure of a published paper
Resource: https://pfocr.wikipathways.org/

Genes (9):
IRF3, IRF7, MAL, MYD88, TBK1, TLR1, TLR2, TLR6, TRAF3
